Gene set: protein ubiquitination involved in ubiquitin-dependent protein catabolic process (GO:0042787)
Species: Danio rerio
Database: FishEnrichr library GO Biological Process 2018
Set type: genes annotated to a Gene Ontology biological process

Genes (43):
arih2 si:ch211-212k18 rnf144aa LOC794117 kbtbd3 prkn LOC558876 rnf144b klhl24b kbtbd4 kbtbd8 klhl23 si:ch211-256e16 klhl6 anapc11 arih1 si:ch211-278j3 klhl35 ankib1a ube3b klhl24a ube3c LOC100334314 kbtbd2 rnf7
rnf19a rnf217 si:ch211-284e13 kbtbd12 LOC100333926 klhl38b wu:fj30f06 rnf144ab klhl21 rnf19b klhl29 rnf5 rnf185 rnf14 rbx1 klhl30 ankib1b arih1l
